Organism: Homo sapiens
Source: miEAA, NPInter mature

microRNAs (1):
hsa-miR-490-3p

microRNA set: hsa circ 0022587
